Cardiomyopathy (part 2 of 2)
Homo sapiens, Harmonizome dataset DISEASES Text-mining Gene-Disease Association Evidence Scores 2025

A group of diseases in which the dominant feature is the involvement of the CARDIAC MUSCLE itself. Cardiomyopathies are classified according to their predominant pathophysiological features (DILATED CARDIOMYOPATHY; HYPERTROPHIC CARDIOMYOPATHY; RESTRICTIVE CARDIOMYOPATHY) or their etiological/pathological factors (CARDIOMYOPATHY, ALCOHOLIC; ENDOCARDIAL FIBROELASTOSIS).. A disease of the heart muscle or myocardium proper. Cardiomyopathies may be classified as either primary or secondary, on the basis of etiology, or on the pathophysiology of the lesion: hypertrophic, dilated, or restrictive. (Experimental Factor Ontology, EFO_0000318)

Set type: disease
Association: gene-disease associations from automated text-mining of biomedical literature
Measurement: association by text-mining

Genes, continued:
MYO5B, CHCHD4, CD3E, PI4KB, PPA2, DPM1, IRX6, TLR6, OPA3, MSN, SIGLEC1, BDKRB1, FUS, SENP5, CCL26, TCHP, IFITM1, KLHL40, CETP, FLT4, DSG4, GJA4, SLC11A2, PTK2B, NR1D1,
ADCY8, APOH, GNB3, SPHK1, SPTAN1, UNC93B1, P4HB, APOL1, BCS1L, ITGA4, RAC1, PPBP, MICOS13, CD3D, PPP2R3A, HTRA2, RGS4, HNRNPA1, SDHAF1, SSBP1, NODAL, FST, AEBP1, CCL8, PLIN5,
STAC3, FBN2, LOC102723996, PAEP, COA3, GNLY, SIX1, CREM, MET, SAV1, SRL, KBTBD13, KCND1, P2RX7, PRORP, SORBS1, ROCK2, LEF1, TAF1A, NOX5, PSMB10, QKI, JAK3, TK2, SLC6A2,
PHACTR1, CHKB, PIK3R4, PRDX2, PRKCD, AOC3, ADAM12, APOC3, SHH, GCLC, PSME1, GSDMA, CCL19, MAP2K6, RRAGD, CLOCK, FKBP8, PDGFA, FBLN1, NOD1, RARS2, PDGFC, FOXRED1, SRY, PDGFD,
TCF7L2, IFNAR2, PLA2G7, WNT1, FMR1, ENDOG, PTGER4, NR1I2, BDKRB2, COL18A1, RXRA, GPAA1, PTPN1, NLRC4, CEBPA, CFH, CXCR5, ATP1A2, NDUFA10, ICAM3, ACADS, CLPP, GPER1, TSHR, SRSF2,
KCNAB1, DGUOK, ATP1A3, GCLM, SHOX2, MYOZ3, FLT3, A2ML1, MIPEP, TOMM40, IL4R, NDUFA3, PARS2, MTR, ITGA2, LRPPRC, RO60, FBL, GATA2, PABPC1, DNM1, KCNC4, NDUFAF4, SNRNP70, DNASE2,
CHGA, ADAMTS1, COX7B, AIF1, PFN3, TGFA, RDX, SLC25A37, ITGAV, SMPD1, EPG5, ACOX1, CEL, CFLAR, PGAM2, ENO1, AREG, CD79A, CYP2C8, NDUFB11, GDF11, MAPK9, RPS6KB2, NDUFAF2, TGM2,
ATAD3B, COL14A1, PFN4, MEFV, SPG7, CCNB1, TFPI, QRSL1, RPS6KA2, APELA, F10, ADAMTSL2, ATP1B1, TRPC4, GFER, TPTE, ALG6, ZAP70, NES, ATF5, SLC7A1, MYH9, NOTCH2, CXCR6, FUT4,
PADI4, NELFCD, LY6E, POLG2, ALDH1A2, CD5, ALPL, HNRNPU, SESN2, NCOR1, ITGAE, C4B, GNA12, CCL22, RPLP0, IL32, S100A9, HNF1A, ATP5F1D, PLAAT5, BAG2, PARK7, ICOSLG, MFAP4, STX17,
GLRX5, LGALS9C, DCHS1, ALOX15, TMEM38A, NONO, AFG3L2, TIMM21, SERPING1, IGFBP5, TOMM22, ANPEP, TIMM8A, CDKN1B, ESRRB, PNMA3, RPS6, LPIN1, KCNN1, UQCRQ, MYLK4, EEF1A1, KLHL41, FNIP1, IRF4,
EZR, B3GAT1, NFAT5, PI3, FASN, MDH2, PRKAR2B, YBX1, NEDD8, MRPS14, PPCS, WIPI1, PKNOX1, VDAC3, AMBRA1, IGFBP7, ECE2, AFP, PDLIM1, RARRES2, BGLAP, COX6A1, ARNT, TIA1, ATP5PO,
PLPP7, SRD5A3, AKT3, CAMP, TMEM126B, CADM1, FCN3, BCKDK, TOR1A, NDUFA2, CXCL16, MSRB2, MGP, TUBB, PTBP1, PTGDR, PARVB, PPP1R12A, IGF2R, CACNA1F, SLC6A4, DDIT4, LGALS9B, SAE1, ARHGAP24,
TNFSF4, HAS2, SRSF10, MAP4, REM2, IRF2, VEGFD, SERPINF2, SLC28A3, SLC25A28, COXFA4, PPP1R10, TIMM22, ACVR2B, KCNH5, UCHL1, ATG101, RPS6KA3, ORAI3, ECSIT, FGA, ADCY3, CYP19A1, CAPZB, EFNB2,
CLDN5, F11R, DHFR, PRKAA2, NDUFA1, MTG1, DDAH1, XPO1, TNFSF9, IDUA, DLL4, CACNB4, KLRK1, SHC1, SUCLG1, MRGPRD, CD247, HK2, RHOT1, EXOSC10, ACKR2, TRMT10C, ATP5ME, CERT1, OGDH,
PURB, SLC25A12, TRPA1, PVR, TXNDC9, ADCY10, DNASE1, COL4A3, TAB1, ADIPOR2, F9, F8, NDUFA13, AXIN1, ADAMTS2, CRAT, PDE1A, H2AX, ITGB6, COQ5, ADAMTS4, DECR1, MDK, IFNGR1, COL5A2,
BMP1, CASP7, MAP1LC3A, NDUFB7, BCHE, ACTG2, PRKAG1, UTS2, PPP1R12B, LTBP1, CDK9, F13A1, PFKFB3, WARS2, RBCK1, HSD17B10, REST, SPTLC1, AHSG, IFNL2, IL10RB, SLC3A1, ZNF239, SAG, LIMS2,
YTHDC1, CYP1A1, SLC40A1, ACAD8, UGT1A6, CSH2, GUSB, EARS2, NDUFAB1, SPTLC2, PPP3R1, DPM2, IL12RB1, OCLN, GBP5, ILF3, PTGIS, TNFRSF10B, CBR3, TIMM44, TUG1, SOX17, HMGCL, PLCB1, MBOAT2,
RRAD, C1QTNF9, LRP5, EDN3, SMAD5, ACAN, ISCA2, ENO2, AXL, RORC, IL18R1, TIMD4, ADAM15, FARS2, TIE1, MX2, HEY1, ACACB, HTR2B, MMACHC, FGL2, ARSL, ITGA8, FTL, NCOA4,
CTTN, C1QA, GFM1, LRP2, ADAMTS7, ADPRHL1, ACVR1, ATOX1, DNAJA1, CD70, TMPRSS4, PRKDC, CA2, RANBP2, TAMM41, ERCC6, ZC3H12A, ATP1A1, MRPS16, ABCG2, ALG10B, RMND1, SUCO, DNAJC6, PPM1K,
H4C6, SCD, FYCO1, PSMA7, C1QB, TNFRSF8, TAGLN2, GYG2, TMEM201, IL21R, C16orf82, MYH13, CAVIN2, CAB39, QDPR, APOA2, SOX3, CFC1, SKP1, SVIL, ALCAM, CUL1, HTR2C, RORA, C1S,
APOA4, ZIC3, MPDU1, SLC39A8, SFRP1, ANGPTL3, GYS2, FPR2, IGHMBP2, TGFBI, HRH1, NUP62, YWHAE, COMP, CLEC4M, CRYAA, IER3, LIAS, TLR10, APOA5, NKG7, APOBEC3C, IL23R, TARS2, LIMS3,
EGLN3, ADCY7, RARG, COL12A1, NDUFB3, SSTR2, TNFRSF14, S1PR1, RBM25, HCLS1, PAX6, ATP5MC1, CYP3A5, LY75, ITGA1, PHKA1, COMT, HTR1A, IREB2, HLA-DPA1, PTN, SYNGAP1, ATP7A, VAV1, NPHS1,
LY75-CD302, FGFR2, YWHAZ, SLC25A31, PMVK, VPREB1, AKAP12, VIP, ITK, ABLIM1, AQP2, ZEB1, IGFBP2, ATP2A3, NR1H4, ISCA1, IBA57, XPR1, IL22RA1, DUSP5, AMOTL1, ADORA1, SPTLC3, GNAS, IRAK3,
SAA4, ALOX5, GJB6, JAG2, MRPL12, PAPPA, COX7A2, TANK, LOXL2, PRG2, TNS1, RRAGC, ZBTB17, MCUR1, UBA1, SPN, RRAGA, SFRP5, GZMM, LSM2, FOXD4, LRP1, MUC1, FPGT, TRPC5,
CTSC, FERMT2, ABCB7, PPL, WAS, SP7, KLRC1, PANX1, ALPP, CD83, NDUFAF5, HBA2, LAP3, GCK, MASP2, ORM1, SIX5, KDM4A, ATP5IF1, PPID, PIKFYVE, BMPR1A, GSDME, DLG4, DUX4,
PPP2CA, HNRNPDL, GADD45B, CRH, CELF4, GOLGA2, S1PR3, HSD11B2, ANGPTL4, SLIT3, ALPG, CAMK2N2, THPO, COX8A, EEF1A2, SDHAF3, IL38, SLC25A1, ACSL6, KCNJ13, METTL14, CCN5, DKK3, CALCRL, C5AR1,
CDK6, KDM1A, CDKN3, TRPM3, MANF, NFU1, CALCR, TIMM29, EGR2, UQCRB, PRDX5, UVRAG, SREBF2, DUSP12, SRSF3, GP6, DGAT1, DSPP, IL6ST, CACNG1, CAND2, PER2, IL10RA, PABPN1, RAPSN,
SLC6A8, PDE2A, CASP6, SAA2-SAA4, PDPN, PTGDS, GNPTAB, TYRP1, CXCL3, GJA3, ACR, SLAMF1, CHCHD3, MAML1, HSF4, ACKR1, WRN, NFKBIL1, ALKBH5, SMPD2, STIM2, FBXL22, LRRK2, ULK2, HVCN1,
HBD, EIF2AK4, CYC1, HNRNPA2B1, NR0B2, ATG4B, VAMP8, FAM107B, GADD45A, UPF1, KCNK4, ICMT, CITED2, NMRK1, SNAP29, HCCS, WFS1, CD200, ALPI, CD59, EPS15, PRDX1, TRIM67, BAK1, CDH13,
KCNK9, GDNF, CCR9, C5, KCNA7, HLA-G, EHD3, JUND, ALDOA, LYN, ICAM2, AOX1, RPL13A, PRELP, IFIT2, DAAM1, NFKB2, SLC39A14, TNFAIP6, ATG10, PTAFR, RXFP1, FOXO4, TWIST1, MITF,
SLC7A11, ATP5PD, ETHE1, CTSK, CAPNS1, CRY1, MSR1, INF2, ACLY, CSNK2A2, C1R, PDE3B, FBLN5, APEX1, G3BP1, RNASEH2A, CHRNA1, LOC102723407, EIF1AY, YTHDF3, NPC1, PRRX1, COX20, ARAF, PPP1R13L,
TNXB, HSF1, CACNA2D3, LGALS1, PLEKHM1, PRKCZ, SLC2A3, IGFBP1, ETS2, RBM15, SERPINH1, TUBB2A, ACSL3, MRPS7, TPI1, PMM2, FOXP1, FSTL3, SENP1, NKX2-6, YTHDF2, CD1C, ST3GAL4, SOCS2, ZUP1,
NDUFB6, MDM4, DLAT, BMP6, ZFYVE1, NHLRC1, CSK, AASDH, NF2, CASP4, NUCLEOLIN, IFITM2, SLC9A3, LPA, TCF4, PRKAB2, PRKAB1, SOX5, SELENOS, KCNJ15, UGCG, GRN, COX18, PML, VSIR,
KCNA6, GP1BA, GSTM1, PCSK6, GAD2, FSCN1, GYPC, FOXA2, CDK5, C10orf71, GREM2, MLST8, BST2, IFI16, GFPT1, CIITA, LRG1, CDKN2B, SRSF6, SLC2A2, ACSS1, BBOX1, TBC1D4, RAP2B, GC,
LYZ, IL1RAP, WNT8A, AHNAK, FGB, UBE3A, STK3, GRK3, LOC112694756, SFRP4, RGS16, DHX36, ATP1A4, TYR, CKAP4, UCN2, TACR1, DHFR2, PSMD5, MRPS34, DLD, P4HA1, PRMT1, CDIP1, BTNL2,
TMEM150A, TICAM1, DLK1, PRKAA1, HACD1, FOXC1, H2BC15, TREM1, IQGAP1, THBS3, PCNT, SUZ12, MYB, FKBP6, ARL2, SRRT, RRM2B, PLSCR4, MTSS1, NUB1, LPCAT3, ITCH, MRLN, CRLS1, TANGO2,
CSRP1, TFAP2A, COL11A1, CHEK1, ROS1, COL2A1, ENPP1, PDPK1, ATP5PB, H4C7, FRMD4B, PC, PREP, LOXL1, SCNN1A, NEK7, EYA1, WTAP, PAK1, RGS5, KLF6, RGS10, MPV17, AZU1, MAP2K4,
TERF1, HIPK3, SYP, PCSK1, CHI3L1, NPHS2, RGS12, CLEC7A, NTRK2, KLF13, CLDN1, BTRC, PCBP1, ATP5MG, CTNNA2, RBX1, MIXL1, CD48, HIPK2, TRPM6, POPDC3, CLCN3, LIMD1, ARF3, CHEK2,
GDF1, CMKLR1, DKK2, UGT1A4, SMOC2, OTOF, CYP1B1, XCL1, WTIP, GNAI2, PCSK5, ADCY4, NOTCH4, RGS19, FOXH1, MMP10, KDM6A, CLTA, MEOX2, RGS8, PRSS2, CRIP2, TGFBR3, CXCR1, CALD1,
IGF2BP2, MSS51, PLAUR, SCARA5, FDX2, EHMT2, BLOC1S1, NDUFA8, RNH1, C3AR1, TSLP, SNTB1, DYRK1A, ST13, EDA, RGS1, RNASEH2B, SNAI2, ACVRL1, CEACAM1, FKBP5, MARCHF5, CCN4, NCR1, RCE1,
GTPBP4, PARVG, CNR1, ZNF593, GLRX2, PRKAR1A, CYLD, EEA1, MTFMT, PCM1, MAP4K4, IL2RG, MID1, AMBP, NDUFV3, SECISBP2, SLC44A4, HJV, SARM1, WWTR1, DOT1L, ALAS2, SKP2, PLIN2, DSTN,
ITGA3, PDP1, CASP2, ATP2B2, SEMA4A, PCLAF, PA2G4, SUMO4, CYP51A1, BAG5, MYL6B, POMK, POLR2A, SPRY3, ATP5PF, CHIC2, NUP93, MPZL1, PTCD3, MFAP5, MIB1, CNOT3, RGS21, SMPX, RMDN3,
PTBP3, PMPCA, ERAS, ATF2, KDM3A, ENAH, AKT1S1, COL4A4, NFIL3, DVL1, GINS3, CAMTA2, TMEM126A, ORM2, SLC2A10, MTERF1, DSG3, PSMB5, HLA-DMB, SLC6A20, PPIB, SMTN, EFNA3, P4HA2, TNFRSF13C,
ID1, DDX3Y, CA10, SLC22A17, PTHLH, RBM8A, TET1, AAK1, SH2B3, GNAL, PNPT1, MPST, PCOLCE, HPGDS, ZNF148, PROCR, TYRO3, TNFSF18, COLQ, PLK1, TTL, ADCY1, HNRNPD, IFI44, AIFM2,
PDE9A, MSX1, IFNGR2, RTL10, ATP7B, WWP2, FBXW7, SDHAF2, SLC12A1, CYP4F2, SARS2, LEFTY2, UBE2S, P2RY1, YTHDF1, CEACAM5, FCER1G, CR2, FCGRT, MYBPH, SGCE, USP18, PGK2, NLRP12, GJD3,
GATM, LITAF, CSH1, FPR1, XRCC6, NUP188, APOO, GPNMB, CA3, WNT3, BIRC2, NAA15, TNFRSF17, SLC35A2, ITGB5, FOSB, PLCE1, DIO3, EPB41, CNTNAP2, ECI1, SPTBN1, LGALS3BP, KCNC3, FCN1,
NDUFB9, S100A6, PROX1, DUSP4, ZNF80, ACAT1, TPCN2, COX16, MATR3, AIFM1, HDAC11, MSRB1, TP53INP1, UGT1A7, CEP85L, OXA1L, CKAP2, KLHL26, MPPE1, MAP3K11, CNTF, STAB1, JMJD4, AK1, DHODH,
RBMY1A1, OSMR, GSTK1, CLIC2, DDAH2, PLCG1, MLH1, TEFM, GHRH, RAB4A, HDAC8, ZFP36, IL23A, STRADA, GPI, FECH, KRT8, DNAJA3, SORT1, PTPMT1, CTSA, HPX, BPIFB4, UBC, RHOB,
PPRC1, PVALB, TAX1BP1, MCOLN1, KCNIP1, SLC25A42, EIF4A2, WNT4, EFNA5, EIF4A1, ITGA6, NUMBL, IAPP, TP63, HSPBP1, HEG1, CRIP3, CNOT1, RACK1, CHCHD10, RGS13, BLK, MTIF2, MGME1, STC1,
PAM16, CA6, TMPRSS11D, IL12RB2, MUL1, AOPEP, DACT1, ACVR2A, RBP4, HBA1, BCAR1, HRH2, RGS11, GH1, NPAS2, FSD2, COX19, STEAP3, ORAI2, NR1H3, RUBCN, RGS7, KBTBD7, XCR1, CD180,
PLA2G10, S100A8, LUC7L3, BBC3, SLC6A19, PGR, SLC16A1, LIFR, DAB2, COX6C, IFI27, CLEC11A, HES3, FSIP1, LBP, CHIT1, NDUFA11, LILRB2, DEPTOR, PDP2, CCL13, CA4, E2F2, PTS, WWP1,
IL3RA, RGS18, UBD, MYO7A, DAPK3, EDN2, GHR, SLC25A24, ARF6, FOXM1, ANXA4, FLOT1, NR4A2, CCL1, SLC6A3, MYOC, RPSA, UGT1A10, ZNF77, DST, COL21A1, KRT18, MAP2K7, EGFL7, DLL1,
PAMR1, ALG12, UNC45A, ESCO2, VHL, NGFR, SFXN1, PCDHA9, ARF1, ADORA2B, GBP1, MARS2, PERM1, TUBA4A, TEAD4, ATXN10, EFEMP2, SLC30A8, KCNJ9, EEF2K, ACSL5, BCL2L13, NID1, AGFG1, LIPC,
ACOT1, NFIX, RPS4Y1, IGF2BP1, ZNF569, TRIB3, SERPINF1, ADK, MICU3, NEFL, G6PC2, FGFR4, NCOR2, ADAMTS9, SERAC1, PDK2, SUCNR1, HMGA2, MC4R, PLCG2, NSUN2, UGT1A8, PPM1A, C1QC, ABHD5,
TIMM9, IFIT5, VLDLR, PTCD1, SMURF2, PDE4DIP, GYPA, CYP27A1, NUP160, EMCN, NDRG4, ACOT2, PDE4B, ITGB7, KCNA10, PDHB, HNRNPK, TRAF2, SPHK2, GTPBP1, CEP290, ALG1, PROS1, SLC3A2, RNASEH1,
TNFSF8, B4GALNT2, CD3G, NDUFB2, TOR1B, KDM6B, CYB5R3, IDH3A, DUSP6, PHOX2B, ADAM9, COQ3, ZNF44, ALDH18A1, PLXND1, WNT5B, TUBB6, LAMC1, NARS2, CLEC6A, ADRA2A, PTPN22, CD244, TP53BP1, DAPK2,
GH2, MED30, EIF5B, TREM2, ESM1, IARS1, RRM2, TNRC6A, DBT, TCF7, ATP2B1, DNAL1, H2BC5, WNT2, MTIF3, BCAP31, CBL, KLRG1, VAPB, DGAT2, HLA-E, DIO2, FGFR3, NEU1, KDM5A,
PGAM1, BATF, KLRD1, COL17A1, SYNPO, ZNF629, CLIC5, ATP6V0A2, CRYZ, LYRM7, TRIT1, DYNC1I2, ERF, CCL4L2, ADAM7, CD22, CENPF, ZNF763, UGT1A1, QSOX1, NRXN1, SLC25A46, PACS2, ZNF436, RARA,
PRCP, SIKE1, SLIRP, GAS6, PSMD4, SPECC1, DPEP2, PDIA3, TMBIM6, HSPA1L, DKK4, TRAPPC11, RAMP2, PPP1R9B, MSH6, ITGA9, LRP4, SGPL1, ANKZF1, LRRC14B, CCNB2, EXO1, HAPLN1, FOXC2, H2BC4,
SFTPD, KREMEN1, MSH2, CD24, XYLT1, PMPCB, GLI1, RNASEH2C, MAML3, BECN2, MAP3K12, UBE2K, FDX1, ZPR1, AFDN, ZNF501, CNTLN, SMG6, USH2A, TMEM87B, FOLR2, TNFSF14, IRAK2, SLIT1, KANSL1,
ISG20, CDA, E2F6, QARS1, SLC18A2, ACSS2, ALAS1, SMDT1, PTGER3, H1-0, CLEC4G, MCAM, HLA-DMA, GJB1, EEFSEC, SOX1, KLK1, SLC27A6, NDUFAF6, CREB5, AXIN2, P2RY2, CAVIN3, CCNA1, TYMP,
HMGCS1, CACTIN, ACKR3, COL15A1, GFPT2, DPYD, EDEM1, ZEB2, SLC12A2, YBX3, HUWE1, DEPDC5, RASD1, PDK1, IL2RB, TYMS, PITRM1, SNAP25, FABP1, SHBG, MACF1, PRKCH, POMGNT2, TTC19, ECH1,
ESCO1, CD82, ANGPTL2, NDUFB5, TIMMDC1, SAMM50, WASL, NDUFB10, RGS17, MED23, G6PC3, SENP8, GRIA1, RAB27A, PDHX, SLC31A1, EPCAM, CLEC4E, NPL, PGAM4, PTGES, CDH11, KLHL3, SEMA7A, CYP17A1,
ATPAF1, S1PR2, SLC22A2, FCN2, GNAO1, RAB1A, NEURL1, FGG, USP30, CLIP1, SLC52A2, AQP1, PIEZO2, KMT2D, PALM2AKAP2, XRCC5, AGO1, GPD1, PYDC1, MSX2, USP9Y, RGS20, GTF2I, YWHAG, NDC1,
RRAS2, C9orf72, ASPG, PI16, HSH2D, LARGE1, AJUBA
